Organism: Homo sapiens
Source: Human Protein Atlas

Genes (158):
LHFPL1, TIE1, ANKMY2, PCNX4, TNFRSF11A, RAMP1, KIR2DL3, SMIM24, CMC1, ZNF550, NKG7, CYTL1, GOLGA8O, KLRC1, CTSW, TRGJP1, COLGALT2, TBXT, XCL1, GPR68, TRGJP2, STMN2, TRDJ2, MYBL1, HOPX,
NCAM1, AGK, CD160, DCD, RRN3, TBX21, P2RY11, ZMAT4, IL18R1, EXOC1L, TRGV9, DMKN, WDR37, TRDV2, UBXN10, TSPOAP1, C19orf84, MIURF, PTGER1, GTSE1, PDGFD, BIVM, CEP78, ABCG2, EOMES,
ENSG00000289764, ZNF365, SOX13, EPG5, ENSG00000288681, TMEM200A, TRDC, TRDJ4, KIR3DL1, ENSG00000291315, LOC128031832, TRGJP, TRDJ3, DLL1, ITPRIPL1, GNLY, COX6A2, AGL, KLRC3, AGPAT4, LIM2, TRDJ1, XCL2, SMKR1, DTD1,
EFNA5, ZBTB37, MMACHC, SPTSSB, CABLES1, CBLB, ZNF600, RAB22A, SAMD3, PRF1, FASLG, TRGC1, NFILZ, ATAD1, ELOVL6, PYDC5, CYB561, KLRF1, POGLUT3, PRSS23, ARK2C, IL2RB, CD226, TARP, IL12RB2,
CLASP1, CLSTN3, RGS9, DTHD1, TGFBR3, PIP4K2A, CIMAP2, NMUR1, LRRC1, ADAMTS1, ZNF333, RAB12, CEBPZ, SLFN13, RRM2, STK39, TMSB15A, ITGAD, PGGHG, PDZD4, KIR2DL4, KLRC2, LOC128031836, FOXK1, STYK1,
DUSP2, POFUT4, GZMA, JAKMIP2, MATK, ATP9A, FHAD1, ZNF221, EPHX4, APOBEC3G, RSC1A1, NCR1, ARL14EP, SPRY2, COPZ2, MIXL1, TMEM203, CSF2, TNFSF11, ZNF426, HOXA10, LGALS9B, IGFBP4, C1orf21, RFWD3,
PRDM16, KLRD1, NCALD, PAQR6, PTGDR, LINGO2, ENSG00000255641, CDHR1

Gene class: Blood expression cluster 15: NK-cells - Unknown function
